Organism: Homo sapiens
Source: Enrichr library Reactome 2022
Set type: genes taking part in a curated pathway
Resource: https://reactome.org/download-data

Genes (54):
ANXA2, AURKAIP1, BOLA2B, CA1, CANX, CAPZA1, CDC42, CNN2, CRLF1, EBI3, GSTA2, GSTO1, HNRNPA2B1, HNRNPDL, HNRNPF, HSPA9, IFNG, IL10, IL12A, IL12B, IL12RB1, IL12RB2, IL23A, IL23R, IL27,
IL27RA, IL6ST, JAK1, JAK2, LMNB1, MSN, MTAP, P4HB, PDCD4, PITPNA, PKN2, PPIA, PSME2, RALA, RAP1B, RPLP0, S100A9, SERPINB2, SNRPA1, SOD1, STAT1, STAT3, STAT4, TALDO1, TCP1,
TOX4, TYK2, VAMP7, VPS72

Set: Interleukin-12 Family Signaling R-HSA-447115
